# negative regulation of complement activation, alternative pathway

Organism: Macaca mulatta
Source: Gene Ontology annotations
Aspect: biological process
Evidence codes: IBA biological aspect of ancestor; IEA electronic annotation

Any process that stops, prevents, or reduces the frequency, rate or extent of complement activation by the alternative pathway.

Genes annotated directly (1):
- VSIG4 (V-set and immunoglobulin domain containing 4): involved in, IBA; IEA

Identifier: GO:0045957
Synonyms: down regulation of complement activation, alternative pathway; down-regulation of complement activation, alternative pathway; downregulation of complement activation, alternative pathway; negative regulation of complement cascade, alternative pathway
Parent terms: is a regulation of complement activation, alternative pathway; is a negative regulation of innate immune response; is a negative regulation of complement activation
Regulates: negatively regulates complement activation, alternative pathway
